Organism: Canis lupus familiaris
Source: Gene Ontology annotations
Aspect: cellular component
Evidence codes: IEA electronic annotation

Genes annotated directly (1):
- JCHAIN (joining chain of multimeric IgA and IgM): part of, IEA

GO term: dimeric IgA immunoglobulin complex
A protein complex composed of two monomeric IgA immunoglobulin complexes linked through both direct disulfide bonds and through a disulfide binded monomer of J chain acting as a bridge. Each IgA monomer consists of two identical immunoglobulin heavy chains of an IgA isotype and two identical immunoglobulin light chains, held together by disulfide bonds. Dimeric IgA is sometimes complexed additionally with secretory component, and present in the extracellular space, in mucosal areas or other tissues, or circulating in the blood or lymph.
Identifier: GO:0071750
Synonyms: dimeric IgA antibody
Parent terms: is a polymeric IgA immunoglobulin complex
Child terms with annotated genes: secretory dimeric IgA immunoglobulin complex (1)
